Compound: PD082510
Species: Homo sapiens
Database: Probes & Drugs

Targets (4):
- PTGER1 (prostaglandin E receptor 1): biochemical pActivity 4.72
- PTGER2 (prostaglandin E receptor 2): biochemical pActivity 6.16
- PTGER3 (prostaglandin E receptor 3): biochemical pActivity 7.97
- PTGER4 (prostaglandin E receptor 4): biochemical pActivity 5.81
